# VMP1

Organism: Homo sapiens
Source: miEAA, NPInter precursor

microRNAs (5):
hsa-mir-421, hsa-mir-448, hsa-mir-194-2, hsa-mir-148b, hsa-mir-148a
